Organism: Rattus norvegicus
Source: Gene Ontology annotations
Aspect: biological process
Evidence codes: IDA direct assay

Genes annotated directly (1):
- Hgf (hepatocyte growth factor): involved in, IDA PMID:17549731

Further genes annotated to more specific terms (19):
Bdnf, Braf, Cntf, Fkbp1b, Flna, Grn, Igf1r, Lrp1, Mif, Mir221, Mir222, Ndel1, Nrg1, Ntrk3, Ptn, Pum2, Rtn4, Scarf1, Stk24

GO term: positive regulation of neuron projection regeneration
Any process that activates or increases the frequency, rate or extent of neuron projection regeneration, the regrowth of neuronal processes such as axons or dendrites following their loss or damage.
Identifier: GO:0070572
Parent terms: is a positive regulation of neuron projection development; is a positive regulation of response to stimulus; is a positive regulation of developmental process; is a regulation of neuron projection regeneration
Regulates: positively regulates neuron projection regeneration
Child terms with annotated genes: positive regulation of axon regeneration (19)
